# hyaluronic acid binding (GO:0005540)

Organism: Homo sapiens
Source: miEAA, GO Annotations indirect mature

microRNAs (130):
hsa-miR-1-3p, hsa-miR-1180-5p, hsa-miR-1231, hsa-miR-124-3p, hsa-miR-125b-5p, hsa-miR-1277-5p, hsa-miR-1290, hsa-miR-1303, hsa-miR-130b-5p, hsa-miR-1321, hsa-miR-143-3p, hsa-miR-145-5p, hsa-miR-149-3p, hsa-miR-15b-5p, hsa-miR-16-5p, hsa-miR-188-5p, hsa-miR-190a-3p, hsa-miR-192-3p, hsa-miR-193a-3p, hsa-miR-193b-3p, hsa-miR-197-5p, hsa-miR-199a-3p, hsa-miR-199a-5p, hsa-miR-19a-5p, hsa-miR-19b-1-5p,
hsa-miR-19b-2-5p, hsa-miR-204-5p, hsa-miR-2052, hsa-miR-211-5p, hsa-miR-216a-5p, hsa-miR-218-5p, hsa-miR-26b-5p, hsa-miR-301a-3p, hsa-miR-302b-5p, hsa-miR-302d-5p, hsa-miR-30a-3p, hsa-miR-30a-5p, hsa-miR-30b-5p, hsa-miR-30c-5p, hsa-miR-3121-5p, hsa-miR-3127-3p, hsa-miR-3132, hsa-miR-3157-5p, hsa-miR-3167, hsa-miR-3175, hsa-miR-3194-5p, hsa-miR-320a-3p, hsa-miR-328-3p, hsa-miR-328-5p, hsa-miR-330-3p,
hsa-miR-335-5p, hsa-miR-340-5p, hsa-miR-34a-3p, hsa-miR-34a-5p, hsa-miR-3529-5p, hsa-miR-3667-3p, hsa-miR-3674, hsa-miR-373-3p, hsa-miR-375-3p, hsa-miR-378a-5p, hsa-miR-378j, hsa-miR-379-5p, hsa-miR-4270, hsa-miR-4423-5p, hsa-miR-4441, hsa-miR-4524b-3p, hsa-miR-4642, hsa-miR-4690-3p, hsa-miR-4691-3p, hsa-miR-4728-5p, hsa-miR-4732-5p, hsa-miR-4739, hsa-miR-4753-3p, hsa-miR-4756-5p, hsa-miR-4776-3p,
hsa-miR-4781-3p, hsa-miR-4782-5p, hsa-miR-4793-5p, hsa-miR-4799-5p, hsa-miR-4802-3p, hsa-miR-483-5p, hsa-miR-484, hsa-miR-5011-5p, hsa-miR-503-3p, hsa-miR-5196-3p, hsa-miR-520a-3p, hsa-miR-520c-3p, hsa-miR-551b-5p, hsa-miR-552-5p, hsa-miR-5581-3p, hsa-miR-5685, hsa-miR-5696, hsa-miR-5706, hsa-miR-579-3p, hsa-miR-586, hsa-miR-587, hsa-miR-608, hsa-miR-6083, hsa-miR-617, hsa-miR-6501-5p,
hsa-miR-664b-3p, hsa-miR-670-3p, hsa-miR-6716-5p, hsa-miR-6731-5p, hsa-miR-6733-3p, hsa-miR-6734-3p, hsa-miR-6754-5p, hsa-miR-6755-5p, hsa-miR-6756-3p, hsa-miR-6785-5p, hsa-miR-6826-3p, hsa-miR-6832-3p, hsa-miR-6832-5p, hsa-miR-6839-5p, hsa-miR-6849-3p, hsa-miR-6858-3p, hsa-miR-6861-5p, hsa-miR-6866-3p, hsa-miR-6868-3p, hsa-miR-6883-5p, hsa-miR-708-5p, hsa-miR-7106-5p, hsa-miR-7114-3p, hsa-miR-744-3p, hsa-miR-744-5p,
hsa-miR-765, hsa-miR-8085, hsa-miR-876-5p, hsa-miR-93-3p, hsa-miR-942-3p
